Phenotype: stuffed pharynx
Species: Caenorhabditis elegans
Database: WormBase phenotype annotations
Description: Pharynx becomes clogged with food. In C. elegans, this is often a result of pharyngeal pumping defects.
Identifier: WBPhenotype:0001281
Parent terms: is a pharyngeal pumping variant; is a feeding inefficient

Genes whose perturbation gives this phenotype (9):
- abu-15 (Activated in Blocked Unfolded protein response): (RNAi) WBPaper00045960
- abu-6 (Activated in Blocked Unfolded protein response): (RNAi) WBPaper00045960
- abu-7 (Activated in Blocked Unfolded protein response): (RNAi) WBPaper00045960
- abu-8 (Activated in Blocked Unfolded protein response): (RNAi) WBPaper00045960
- ceh-28 (Homeobox protein ceh-28): (allele) WB:WBVar00054707
- eat-17 (Rab GTPase-activating protein eat-17): (allele) WB:WBVar00000058
- eya-1 (Protein phosphatase eya-1): (allele) WBPaper00026796
- hlh-6 (Helix-loop-helix protein 6): (allele) WBPaper00032277
- tam-1 (RING-type domain-containing protein): (RNAi) WBPaper00029058
